ZNF707 (zinc finger protein 707)
Homo sapiens, ChEA3 tissue library, heart

Content: genes co-expressed with the factor in samples of this tissue

Co-expressed genes (300):
TBC1D10A, PNPLA6, RMDN3, SNAPC4, WDR25, MON1A, VASP, FBF1, NDOR1, ATP5MF-PTCD1, TSPAN17, STK32C, ZDHHC1, GET3, MCOLN1, SCAMP3, PMM1, CAPZB, S100A6, STK11IP, B4GALT7, GOLGA2, PPP6R2, STX4, PSAP,
SH3BP5L, ESS2, USP20, EIPR1, CD81, DDRGK1, TSNARE1, TBC1D9B, LMF2, GRB2, ZFYVE21, RTEL1, INO80B, RMC1, DCAF4, RNF135, ZNF18, ALKBH3, DGKQ, PPM1M, MGAT4B, PEX11G, ASL, TRMT2A, BSDC1,
MAN1B1, DCPS, TMEM222, KCTD5, NDST2, LDLRAP1, VILL, DHDDS, RTF2, ZNF653, NMB, AZIN2, TFPT, ARMC7, NAT9, ZNF777, LRRC27, GPR108, CASTOR1, VPS26B, CLCN7, ACP2, CC2D1B, ELOVL1, NRBP1,
TBC1D10B, PLOD3, GMPPA, RNPEP, NAA80, EVI5L, TRIM21, PIP4K2C, AP5Z1, ABCF2, GOSR2, HDAC10, MTHFSD, SMPD1, TMEM219, NADK, ABCB8, PTPN23, RP11-343C2.11, HEXIM2, SLC38A12, TMEM217, LHPP, DDOST, PSMC4,
MANBAL, AP2M1, BECN1, ZDHHC12, ARFIP2, RBCK1, HFE, ZFPL1, ADCK2, ZNF213, UBE2Z, LZTR1, PIGG, PIAS3, TMEM234, GMDS, PSEN2, TRPC4AP, PSME3, ATP13A1, CMTR1, EIF4G1, AP2A1, TBC1D13, PIGO,
SLC9A5, CLPTM1L, ZNF446, HMGXB3, HECTD3, TSNAXIP1, STARD3, ZNF576, INTS14, SHB, TBC1D2, NTNG2, RNF167, NCLN, PPAN, P3H3, MAN2B1, CEP19, IFFO1, NOL6, ARPC4-TTLL3, SNX8, GOLGA5, MAST3, NDEL1,
OPTN, LAMTOR2, CREB3, TBC1D22B, CCDC61, TMEM39B, NOC4L, NOP10, ATG16L1, TRADD, HTATIP2, TTC21A, EBNA1BP2, KAT5, UROD, NPHP4, TMEM8B, UBE2M, EXT2, INTS9, QPCTL, AP1S1, PPIL2, ORMDL3, TMEM268,
ZFAND2B, WASHC3, UBE2F, RASA3, SCNN1D, DHX37, FCHSD1, IFT46, USP35, UBE3C, CCDC22, KATNB1, CTTN, NCKAP5L, ENDOV, TRIM26, JMJD4, PRDX5, OAT, KRABD1, PPOX, ZNF212, SIN3B, RHOC, PYCR2,
INF2, AMDHD2, CTSF, NCDN, RECQL5, PPP1R21, MAN2B2, CTNS, INPPL1, ZNF696, OTUD5, ZNF517, AUP1, IRAK1, ACBD4, ATG2A, RABGEF1, LRRC23, WDR4, GUK1, SLC38A10, TMEM175, DBNL, SUGCT, ABCC10,
ATP13A2, RRP36, PGLS, XPO6, POLL, SLC4A2, ZNF222, NSMAF, ZDHHC7, COPE, C11orf68, PES1, GHDC, CCDC47, RTN2, SLC35B2, MSL3, TDRD7, ZNF622, HPS1, MAP3K10, ACTR1A, USP40, CTIF, PSMD2,
DENND6B, RIC8A, ENTREP3, TMEM184B, GNB2, S100A2, PTPRA, DPH7, PRMT2, CEP170B, PC, DAGLB, PEX10, TRMT1, FARSA, ABL1, TFB2M, PSMB7, DMAP1, TMEM44, CTNNBL1, CLSTN1, RHBDD3, IFT27, LRWD1,
ERAL1, RUSF1, PTTG1IP, NAGLU, MICAL1, TTC13, BIVM-ERCC5, COASY, C22orf23, CORO2B, IFT54, MUL1, TFIP11, ITGB5, SLC2A6, ROBO3, MBD1, TMEM43, PDRG1, GSS, ERCC2, RIN3, JOSD2, NFKB1, ACY1
